# axial

Organism: Homo sapiens
Source: Harmonizome dataset GeneRIF Biological Term Annotations
Set type: biological term
Association: gene-biological term associations from literature-supported statements describing functions of genes
Measurement: association by literature curation

Genes (37):
- MYP11 (myopia 11 (high grade, autosomal dominant))
- TUBG1 (tubulin gamma 1)
- FA2H (fatty acid 2-hydroxylase)
- RYR1 (ryanodine receptor 1)
- TGFBR2 (transforming growth factor beta receptor 2)
- ITGB1 (integrin subunit beta 1)
- PANK2 (pantothenate kinase 2)
- MYBPC3 (myosin binding protein C3)
- SGCE (sarcoglycan epsilon)
- PRSS56 (serine protease 56)
- ERAP1 (endoplasmic reticulum aminopeptidase 1)
- AXIN2 (axin 2)
- MFRP (membrane frizzled-related protein)
- LFNG (LFNG O-fucosylpeptide 3-beta-N-acetylglucosaminyltransferase)
- CRP (C-reactive protein)
- IREB2 (iron responsive element binding protein 2)
- TGFB2 (transforming growth factor beta 2)
- AURKB (aurora kinase B)
- IAPP (islet amyloid polypeptide)
- HLA-B (major histocompatibility complex, class I, B)
- ABL1 (ABL proto-oncogene 1, non-receptor tyrosine kinase)
- RASL10A (RAS like family 10 member A)
- NOS2 (nitric oxide synthase 2)
- NLRP2 (NLR family pyrin domain containing 2)
- SPARC (secreted protein acidic and cysteine rich)
- TAPT1 (transmembrane anterior posterior transformation 1)
- PINK1 (PTEN induced kinase 1)
- COL11A1 (collagen type XI alpha 1 chain)
- ETV1 (ETS variant transcription factor 1)
- NKX3-2 (NK3 homeobox 2)
- ADAMTSL4 (ADAMTS like 4)
- SLPI (secretory leukocyte peptidase inhibitor)
- GDF5 (growth differentiation factor 5)
- PLEKHA7 (pleckstrin homology domain containing A7)
- IDO2 (indoleamine 2,3-dioxygenase 2)
- PRKN (parkin RBR E3 ubiquitin protein ligase)
- ABCB1 (ATP binding cassette subfamily B member 1)
